Disease: amyotrophic lateral sclerosis type 4
Species: Homo sapiens
Database: GenCC gene-disease validity submissions
Identifier: MONDO:0011223

Genes (1):
- SETX (senataxin): definitive (autosomal dominant, Ambry Genetics); strong (autosomal dominant, Labcorp Genetics (formerly Invitae)) PMID:12023320 PMID:15106121; supportive (autosomal dominant, Orphanet) PMID:15106121 PMID:15478096
